RPAP3/R2TP/prefoldin-like complex (GO:1990062)
Mus musculus, miEAA, GO Annotations indirect mature

microRNAs (8):
- mmu-miR-425-5p
- mmu-miR-3075-5p
- mmu-miR-181a-5p
- mmu-miR-223-3p
- mmu-miR-26a-5p
- mmu-miR-1192
- mmu-miR-495-3p
- mmu-miR-203-3p
